# PC(14:1(9Z)/14:0)

Organism: Homo sapiens
Source: Harmonizome dataset HMDB Metabolites of Enzymes
Set type: metabolite
Association: protein-metabolite associations by manual literature curation
Measurement: association by literature curation

Genes (77):
ABCB4, APOA5, ARFGAP1, ATP10A, ATP10B, ATP10D, ATP11A, ATP11B, ATP11C, ATP8A1, ATP8A2, ATP8B1, ATP8B2, ATP8B3, ATP8B4, ATP9A, BDH1, CEPT1, CHKA, CHPT1, CLC, LCAT, LPCAT1, LPCAT2, LPCAT3,
LRAT, LYPLA1, LYPLA2, MOGAT2, PCTP, PCYT1A, PCYT1B, PEBP1, PEBP4, PEMT, PITPNA, PITPNB, PITPNM1, PITPNM2, PITPNM3, PLA2G10, PLA2G12A, PLA2G12B, PLA2G15, PLA2G1B, PLA2G2A, PLA2G2C, PLA2G2D, PLA2G2E, PLA2G2F,
PLA2G3, PLA2G4A, PLA2G4B, PLA2G4C, PLA2G4D, PLA2G4E, PLA2G4F, PLA2G5, PLA2G6, PLB1, PLCD3, PLD1, PLD2, PLD3, PLD4, PLD6, PLSCR1, PLSCR2, PLSCR3, PLSCR4, PLSCR5, PLTP, PNPLA6, PTDSS1, SCGB1A1,
SGMS1, SGMS2

Link: http://www.hmdb.ca/metabolites/HMDB07899
